# NUGC-3

Organism: Homo sapiens
Source: Harmonizome dataset COSMIC Cell Line Gene Mutation Profiles
Set type: cell line
Association: gene-cell line associations by mutation of gene in cell line
Measurement: gene mutation by data aggregation

Human gastric adenocarcinoma cell line established from a 72-year-old male. (BRENDA Tissue and Enzyme Source Ontology, BTO_0002597)

Genes (1390):
AADAT, ABCA10, ABCB1, ABCB4, ABCB6, ABCB9, ABCC12, ABHD15, ACACB, ACOT2, ACRBP, ACSM5, ACVR2A, ADA2, ADAM17, ADAM21, ADAM28, ADAMTS12, ADAMTS13, ADAMTS14, ADAMTS16, ADAMTS17, ADAMTS20, ADAMTS6, ADAMTS7,
ADAMTSL2, ADAMTSL4, ADCY3, ADCY9, ADGRA1, ADGRD2, ADGRL1, ADGRV1, ADH5, ADSL, ADSS2, AGAP1, AGAP2, AGBL2, AGBL4, AGO1, AGRN, AGTPBP1, AHI1, AHNAK2, AHR, AKAP9, AKNAD1, AKT1, ALDH5A1,
ALDH8A1, ALDOB, ALG8, AMBRA1, AMDHD1, AMPH, ANKAR, ANKEF1, ANKRD1, ANKRD17, ANKRD20A4P, ANKRD35, ANKRD36, ANKRD36C, ANKS6, ANKUB1, ANO1, ANO5, ANO7, ANO9, AOX1, AP3B2, APOB, APOBEC3D, APOL5,
APP, APPL1, ARAF, ARAP3, ARFGAP1, ARFIP1, ARGLU1, ARHGAP19, ARHGAP20, ARHGAP30, ARHGAP31, ARHGAP8, ARID1A, ARID2, ARID4B, ARK2C, ARSH, ART1, ASAH2B, ASAP3, ASB16, ASH1L, ASH2L, ASIC4, ASPRV1,
ASTN1, ASXL1, ATG2A, ATMIN, ATOSA, ATP10A, ATP10B, ATP13A1, ATP5IF1, ATP8A2, ATP8B1, ATRN, AUTS2, B3GNT6, B4GALNT2, B4GALNT3, B4GALNT4, BACE1, BACH2, BARD1, BATF3, BBOX1, BBS5, BEND4, BIRC6,
BLTP1, BMP5, BNC2, BRI3BP, BRWD1, BST1, C1QTNF9, C1QTNF9B, C20orf204, C2CD2L, C5, C5AR2, CA1, CACNA1B, CACNA1C, CACNA1E, CACNA1H, CACNA1I, CADPS2, CALCR, CALN1, CALR3, CAMSAP1, CAMSAP2, CARMIL1,
CARMIL2, CASK, CASP7, CATSPER1, CATSPERT, CCAR2, CCDC150, CCDC180, CCDC191, CCDC50, CCDC88C, CCL1, CCL21, CCNI, CCNJ, CCP110, CCSER1, CCT6A, CD163L1, CD247, CD300E, CD302, CD82, CD86, CD93,
CDC14A, CDC25B, CDCA2, CDCP1, CDCP2, CDH1, CDH16, CDH23, CDH4, CDHR5, CDK4, CDK5R1, CDKL1, CDKL4, CDR1, CEL, CELA3B, CELSR1, CELSR3, CEMIP, CENPF, CEP250, CEP290, CEP295, CEP350,
CEP68, CEP70, CFAP251, CFAP44, CFAP45, CFAP65, CFAP92, CFHR2, CFTR, CHAT, CHCHD2, CHCHD5, CHD1L, CHD2, CHD3, CHD6, CHD8, CHGB, CHP2, CHRNA1, CHRNA4, CHRNA6, CHRNA9, CHRNB4, CIITA,
CILP2, CIMAP1C, CIMIP2A, CIT, CKAP2, CLASP1, CLEC10A, CLEC18B, CLEC4F, CLEC4M, CLIC6, CLIP2, CLK2, CLK3, CMAHP, CMTM5, CNTLN, CNTN1, CNTN2, CNTNAP1, CNTNAP3, CNTNAP5, COBL, COL16A1, COL20A1,
COL21A1, COL4A4, COL6A3, COL6A6, COL7A1, COL9A3, COPB1, COPS9, COQ8A, CORO7, COX20, COX6A1, CPAMD8, CPAP, CPB1, CPD, CPOX, CPSF4, CPT1B, CPVL, CR1, CREB5, CRLF3, CRY2, CSF2RB,
CSF3R, CSGALNACT1, CSH1, CTCFL, CTLA4, CTNND1, CTSW, CUBN, CUX1, CWC22, CWC27, CWF19L2, CX3CL1, CXXC5, CYB5R1, CYFIP2, CYP2A7, CYTIP, D2HGDH, DAB2IP, DAXX, DCAF1, DCAF15, DCST2, DDHD1,
DDHD2, DDR1, DDX11, DDX18, DDX31, DDX3X, DENND10, DENND2B, DENND3, DENND6A, DENR, DEPDC1B, DERL2, DGCR2, DGKB, DGKI, DGUOK, DHH, DHRS12, DHRS4, DHTKD1, DHX8, DIAPH1, DIDO1, DIP2C,
DLG5, DLX1, DMD, DMRTA2, DMRTB1, DNAH1, DNAH11, DNAH14, DNAH2, DNAH3, DNAH5, DNAH6, DNAH7, DNAH8, DNAH9, DNAJB2, DNAJC10, DNAJC12, DNAJC21, DNMT1, DNMT3B, DNTT, DOCK10, DOCK5, DOP1A,
DOP1B, DOT1L, DPF1, DPF2, DPP10, DPP6, DRC10, DRD3, DSG3, DST, DSTYK, DTL, DTX3L, DUSP5, DVL1, DYNC2H1, DYNC2I1, DYNC2I2, DYRK3, E2F3, EBF2, ECM1, EDDM3B, EFCAB6, EFCAB8,
EGR4, EHMT2, EIF2B5, EIF3A, EIF5A, ELF3, ELOF1, ELP4, EML3, EML4, ENTPD2, EP300, EP400, EPB41L1, EPB41L2, EPB41L5, EPHA3, EPHA5, EPHA6, EPHB2, EPHB6, EPN2, ERAL1, ERBB3, ERCC6,
ERI2, ERRFI1, ETNK1, EVC, EVPLL, EXOC4, EXOSC5, EXOSC9, EXPH5, EXT2, EZH2, F8, FA2H, FAM110C, FAM120B, FAM133B, FAM181B, FAM20C, FAM47C, FAM78A, FARP2, FASTKD3, FAT1, FAT2, FAT3,
FBXO41, FBXO42, FBXO5, FCGBP, FCRL1, FERMT2, FES, FGF20, FGFR2, FGG, FHIP2A, FHIP2B, FHOD1, FHOD3, FLG, FLRT1, FLT4, FLVCR1, FMNL2, FMO3, FMO5, FNDC1, FNDC7, FNIP2, FOLR1,
FOXD4, FOXK2, FOXP1, FRMD3, FRMPD2, FRMPD3, FRRS1, FSCN3, FUCA2, FYCO1, FYN, G6PC3, GAA, GABPB1, GABRB1, GABRE, GABRG2, GABRR1, GAD2, GALC, GALNT16, GARRE1, GAS7, GCNT3, GET3,
GFI1, GFPT1, GFPT2, GGCX, GIMAP5, GJC3, GJD2, GLB1L3, GLIPR1L1, GLIS3, GLRX2, GLT1D1, GLUD2, GLYR1, GMEB2, GNB1, GOLGA3, GOLGA6C, GORASP2, GOT2, GP1BA, GP6, GPATCH11, GPC5, GPM6A,
GPR158, GPR50, GPR55, GPRASP2, GRAP2, GRB14, GREB1L, GRIK2, GRIN1, GRIN2B, GRM4, GSAP, GTF2H1, GTF3C3, GUCY1A2, GYG1, H1-4, H1-6, H2BC7, H3C13, HABP2, HAL, HBB, HCFC1, HCK,
HECTD2, HERC2, HERC6, HEXA, HEXIM2, HGF, HHATL, HIP1, HIP1R, HKDC1, HMCN1, HNF1A, HNRNPD, HNRNPH1, HOXA1, HOXD3, HOXD9, HS1BP3, HS3ST6, HS6ST3, HSD3B1, HSF1, HSF2, HTATIP2, HUWE1,
HYDIN, IARS2, ICE1, IFIH1, IFRD1, IFT122, IGF2, IGFBP6, IGLL5, IGSF10, IL16, IL17C, IL17RB, IL1RAPL2, IL33R, IL38, INPP5D, INPP5F, INTS12, INTS8, IPMK, IQCH, IQCJ-SCHIP1, IQSEC2, IRAG1,
IRS4, IRX1, IRX2, ISL2, ISLR2, ITGA10, ITGA7, ITGB3, ITIH2, ITK, ITPR1, ITSN2, IWS1, JAKMIP1, JARID2, KANK2, KAT5, KCNA4, KCNG1, KCNIP1, KCNK7, KCNN2, KCNQ5, KCNU1, KCTD18,
KCTD19, KCTD3, KHDC1, KHDC1L, KIAA1671, KIF13B, KIF21B, KIF26B, KIF3A, KIF3C, KIF4B, KIF6, KLF12, KLHDC1, KLHL12, KLHL18, KLHL38, KLK1, KLK10, KMT2C, KMT2D, KNDC1, KRI1, KRT7, KRT74,
KRTAP6-2, KRTAP9-1, KRTAP9-9, KTN1, LAMA5, LARGE2, LARP1B, LAYN, LCN15, LCT, LDLRAD1, LEPROTL1, LGALS12, LGALS3, LGALS9B, LGI2, LHFPL5, LHX4, LIN7C, LLPH, LMOD2, LMTK2, LMX1B, LONP2, LOXL3,
LPIN3, LPL, LRP1, LRP1B, LRP2, LRP5, LRP6, LRRC17, LRRC37A3, LRRC61, LRRCC1, LRRK1, LRRN2, LRRTM3, LSG1, LSM14B, LTBP1, LTK, LUZP1, MACF1, MAGEA6, MAGEB17, MAGEB2, MAGI2, MAMDC4,
MAN2C1, MANEA, MAP2K3, MAP3K1, MAP3K14, MAP3K5, MAP7D1, MAPK8, MATN2, MBD1, MCM3AP, MCM8, MCM9, MCPH1, MCRS1, MDGA1, MDGA2, MEAF6, MED13L, MED14, MED23, MEF2C, MEGF11, MEP1A, MERTK,
MFSD6, MGAT3, MGAT4B, MIA3, MIB1, MIGA2, MME, MMP24, MMP3, MORN1, MORN5, MPP7, MPRIP, MRC2, MROH1, MRPL2, MS4A4A, MS4A6E, MSLN, MTA2, MTCL2, MTMR6, MTOR, MTR, MUC16,
MUC19, MUC4, MUC6, MXRA5, MYCBP2, MYCBPAP, MYH10, MYH11, MYH3, MYLK, MYO16, MYO18A, MYO18B, MYO1A, MYO1B, MYO7B, MYO9B, MYOG, NAA30, NAB2, NALCN, NAPSB, NBAS, NBEAL1, NBEAL2,
NCAN, NCAPD2, NCKAP5, NCOA2, NCOR2, NDFIP2, NDNF, NEB, NEBL, NECAB2, NEFL, NEGR1, NELFB, NF2, NFATC1, NFATC2IP, NFATC4, NFKB2, NFRKB, NGEF, NIBAN3, NID1, NID2, NIPBL, NIPSNAP1,
NLGN2, NLRC5, NLRP4, NME8, NOC2L, NOS1, NOTCH1, NPAS1, NPHP3, NPSR1, NPVF, NRBP2, NRP1, NRSN2, NRXN1, NSD3, NTHL1, NTMT1, NTRK2, NUCB2, NUDT17, NUDT4, NUP160, NUP188, NUP98,
NVL, NXF1, NXPE2, OAF, OAZ1, OAZ3, OBSCN, OCA2, OGDH, OLFML2B, OPCML, OPLAH, OR10G6, OR10G9, OR10X1, OR11H12, OR11L1, OR13C2, OR13D1, OR14C36, OR1D5, OR1E1, OR2L2, OR4C46, OR4C6,
OR4F15, OR52A4P, OR52E4, OR52I1, OR52N2, OR5AP2, OR5L2, OR6K2, OR6T1, ORC1, OSBPL1A, OSBPL5, OTOG, P4HA3, P4HTM, PADI1, PADI2, PAOX, PAPSS2, PAQR8, PARD3B, PARD6A, PARG, PARP10, PASK,
PAX3, PAX6, PAXIP1, PBRM1, PBX1, PCDH20, PCDH8, PCDH9, PCDHA12, PCDHA8, PCDHAC2, PCDHB10, PCID2, PCK1, PCLAF, PCM1, PCMTD1, PCNX2, PCSK9, PCTP, PDE10A, PDE4C, PDE4DIP, PDE8A, PDSS1,
PDZD4, PDZD7, PEAR1, PECR, PER2, PGAM1, PGBD1, PGLYRP3, PHF11, PHF20, PHF3, PHKA1, PHLDB3, PI4K2B, PIK3C2A, PIK3C2G, PIK3R2, PKD1L1, PKHD1, PKN3, PKP2, PKP3, PLA2G4E, PLAG1, PLB1,
PLCE1, PLCH2, PLEKHA1, PLEKHA6, PLOD3, PLPP7, PLXDC1, PLXNA4, PMPCA, PODXL, POLE, POLH, POLQ, POLR1F, PON2, POSTN, POU3F2, PPARG, PPARGC1B, PPCDC, PPFIA3, PPM1F, PPM1N, PPP4R1, PPP4R3A,
PPP6R1, PPRC1, PRAMEF1, PRDM12, PRDM2, PRDM4, PRDM9, PRKCE, PRKCH, PROKR1, PROM1, PRPF3, PRPF31, PRPF40A, PRR5-ARHGAP8, PRRC2C, PRRX1, PRSS53, PRUNE1, PSD3, PSD4, PSMF1, PSORS1C2, PTCD2, PTCH1,
PTPN21, PTPRE, PTPRG, PTPRT, PXDN, PXDNL, PYGM, PYROXD2, QPCT, QTMAN, R3HDM2, RAB34, RAB36, RAB3GAP2, RABEP1, RADIL, RALGAPA2, RANBP2, RASEF, RASGRP1, RASGRP4, RBM39, RBM41, RBM5, RBM6,
RBMXL2, RBP3, RC3H1, RCSD1, RCVRN, RDX, RECQL5, RELL2, RERE, REV3L, RFC3, RFPL1, RFWD3, RFX7, RGS7, RHAG, RHOQ, RHPN2, RIMS2, RIN2, RIOX2, RND2, RNF125, RNF157, RNF169,
RNF175, RNF213, RNF214, RNF6, RNF8, ROCK2, RPA1, RPL6, RPL8, RPN2, RPS12P22, RPS21, RPS6KC1, RPS7, RPTN, RRBP1, RREB1, RSPH1, RSPH6A, RTF2, RTN3, RTN4R, RXFP1, RXRA, RXRG,
RYR1, S100A8, SAMD9, SARDH, SASS6, SAXO2, SBF1, SCGB1D1, SCHIP1, SCN11A, SCN1A, SCN2A, SCN4A, SCN7A, SCN9A, SCRIB, SCUBE1, SCUBE2, SDK1, SEC16B, SEC23IP, SEC24A, SEMA4C, SEMA4F, SENP5,
SENP6, SERINC4, SERPINA4, SERPINA7, SERPINB11, SERPINC1, SESN1, SETD1B, SETX, SF3B1, SFSWAP, SH2B1, SH2B3, SHANK2, SHC1, SHC4, SHISA6, SHLD2, SI, SIK1, SIPA1, SIRT3, SIVA1, SLC13A2, SLC16A7,
SLC16A9, SLC17A2, SLC18A2, SLC18A3, SLC1A3, SLC22A2, SLC22A8, SLC24A3, SLC25A18, SLC25A36, SLC26A9, SLC2A3, SLC32A1, SLC35B4, SLC35F2, SLC38A2, SLC38A4, SLC44A3, SLC4A10, SLC4A11, SLC4A2, SLC4A4, SLC4A9, SLC5A11, SLC5A12,
SLC6A1, SLC6A15, SLC6A19, SLC6A5, SLC6A7, SLC8A1, SLC8B1, SLC9A1, SLC9A3, SLCO1B1, SLCO3A1, SLFN11, SLITRK1, SLITRK2, SLX4, SMAD7, SMARCA1, SMARCA2, SMARCA4, SMARCAD1, SMC1A, SMG6, SMG7, SMUG1, SNX19,
SNX29, SNX32, SOAT1, SORBS2, SORBS3, SORL1, SOX15, SP3, SPAG17, SPATA31A3, SPATA9, SPDYE3, SPEG, SPEN, SPINT1, SPNS3, SPPL2C, SPRY2, SPTAN1, SPTBN1, SPTBN5, SPTLC3, SREBF2, SS18L1, SSBP3,
SSC4D, ST14, ST8SIA4, STARD9, STAT5A, STK36, STXBP2, STXBP5L, SULT1A2, SUN3, SUPT6H, SV2B, SYCP1, SYCP2, SYDE1, SYN3, SYNE1, SYNGR2, SZT2, TAC4, TACC2, TAF1L, TAGLN, TANC1, TARS2,
TAS2R8, TBC1D23, TBC1D3, TBC1D31, TBC1D3P2, TBC1D8, TBC1D9, TBX5, TBX6, TCEA1, TCF7L2, TDRD1, TDRD10, TDRD12, TDRD6, TECPR1, TECTA, TENM4, TENT4A, TERF2, TESPA1, TET2, TET3, TEX9, TFAP4,
TFPI, TG, TGFBI, THAP9, THBS3, THBS4, THOC1, THSD7A, THUMPD2, TIAM2, TICAM1, TIE1, TJP1, TLE3, TLL2, TLN2, TLR10, TM9SF1, TM9SF4, TMCC3, TMEM132B, TMEM132D, TMEM132E, TMEM147, TMEM168,
TMEM178A, TMEM200C, TMEM255A, TMEM51, TMEM8B, TMOD4, TMPO, TMPRSS4, TMTC3, TNFRSF10A, TNK2, TNS2, TOGARAM2, TONSL, TOPORS, TOR1AIP1, TP53, TP53BP2, TPGS2, TPO, TRERF1, TRHR, TRIM29, TRIM33, TRIM37,
TRIM51, TRIM71, TRIOBP, TRIP13, TSGA10IP, TSHZ3, TSPAN2, TSR1, TSTD2, TTC28, TTC31, TTI1, TTK, TTN, TTPA, TUBGCP6, U2AF2, UBA1, UBAP2L, UBASH3B, UBE4B, UBR4, UBR5, UGT1A1, UGT1A6,
UGT2B4, UGT8, UHRF1, ULK1, UNC79, UNC93A, UNK, UQCC1, USH2A, USP19, USP26, USP28, USP32, USP35, USP38, USP40, USP42, USP46, USP49, USP6, USPL1, VARS2, VCAM1, VDAC3, VMP1,
VNN1, VPS18, VPS26C, VPS41, WASF1, WASF2, WASF3, WASHC5, WBP1, WDFY3, WDR35, WDR36, WDR47, WDR81, WFIKKN2, WNK4, WT1-AS, XIRP2, XKR5, XPC, XPNPEP1, XPR1, XRCC4, XRCC5, YAF2,
YBX3, YTHDC1, YTHDF1, ZBTB11, ZBTB17, ZBTB21, ZBTB25, ZBTB41, ZC3H12B, ZC3H13, ZC3H14, ZC3H6, ZCCHC4, ZCCHC7, ZCWPW1, ZDBF2, ZDHHC14, ZDHHC5, ZFHX4, ZFR, ZHX2, ZIK1, ZKSCAN8, ZMAT5, ZNF10,
ZNF106, ZNF214, ZNF248, ZNF275, ZNF319, ZNF335, ZNF341, ZNF384, ZNF394, ZNF408, ZNF415, ZNF479, ZNF507, ZNF530, ZNF532, ZNF540, ZNF541, ZNF547, ZNF554, ZNF577, ZNF596, ZNF609, ZNF622, ZNF623, ZNF665,
ZNF677, ZNF746, ZNF764, ZNF776, ZNF786, ZNF827, ZNF831, ZNF879, ZNF93, ZNF99, ZNG1A, ZP1, ZPR1, ZSWIM8, ZZEF1
